# GTP 3',8'-cyclase activity

Organism: Aspergillus nidulans FGSC A4
Source: Gene Ontology annotations
Aspect: molecular function
Evidence codes: IBA biological aspect of ancestor; IEA electronic annotation

Catalysis of the reaction: GTP=(8S)-3',8-cyclo-7,8-dihydroguanosine 5'-triphosphate.

Genes annotated directly (1):
- ANIA_00947 (molybdenum cofactor biosynthesis protein cnxABC): enables, IBA; IEA

Identifier: GO:0061798
Parent terms: is a carbon-carbon lyase activity
